# Baker-Gordon Syndrome

Organism: Homo sapiens
Source: Rat Genome Database disease ontology annotations
Evidence codes: IAGP association of genotype and phenotype

A neurodevelopmental disorder characterized by infantile hypotonia, ophthalmic abnormalities, moderate to profound global developmental delay, poor or absent speech, behavioral abnormalities, hyperkinetic movements, and EEG abnormalities in the absence of overt seizures. (OMIM)

Genes annotated directly (1):
- SYT1 (synaptotagmin 1): IAGP from ClinVar; IAGP from OMIM; IAGP from ClinVar PMID:25705886; 1 more

Identifier: DOID:9008596
Synonyms: BAGOS; INFANTILE HYPOTONIA-OCULOMOTOR ANOMALIES-HYPERKINETIC MOVEMENTS-DEVELOPMENTAL DELAY SYNDROME; NEDIMAE; neurodevelopmental disorder with involuntary movement and abnormal electroencephalogram; SYT1-RELATED CONDITION
Parent terms: is a syndrome; is a Neurodevelopmental Disorders
